Arctocephalus australis: curated Gene Ontology annotations
Source: UniProt-GOA
Evidence codes: ISS sequence or structural similarity

NADH dehydrogenase (ubiquinone) activity (molecular function, GO:0008137)
- MT-ND4L (NADH-ubiquinone oxidoreductase chain 4L): enables, ISS

cytoplasm (cellular component, GO:0005737)
- SRY (Sex-determining region Y protein): located in, ISS

mitochondrial inner membrane (cellular component, GO:0005743)
- MT-CYB (Cytochrome b): located in, ISS
- MT-ND4L: located in, ISS

nuclear speck (cellular component, GO:0016607)
- SRY: located in, ISS

nucleus (cellular component, GO:0005634)
- SRY: located in, ISS

respiratory chain complex I (cellular component, GO:0045271)
- MT-ND4L: part of, ISS
